PDX1 (human)
Homo sapiens, Enrichr library TRANSFAC and JASPAR PWMs

Set type: genes with a predicted binding motif of a transcription factor near the promoter
Resource: http://jaspar.genereg.net/html/DOWNLOAD/

Genes (55):
CASP8, MBIP, SLC7A7, GPR152, SMCO2, DMRT2, CABP4, BLCAP, ECEL1, MTAP, GAREM1, TTLL6, ESR2, PRAMEF14, WDR1, NR5A2, HNF4A, DIDO1, GMPS, ZAP70, NUCKS1, PRAMEF1, IAPP, GIP, NR3C2,
INS, HBEGF, INS-IGF2, ING4, GRIK3, DPEP1, DOP1A, ARPC1A, TRIM31, GKAP1, SLC25A26, TEX14, GAL3ST1, ST3GAL2, CHMP2A, TPP2, NXN, ENTPD8, EXOG, SNAPC5, UBE3D, LRP2BP, HGD, POLA1, LILRB1,
PPP1R1A, CCDC47, PRAMEF13, NDUFA10, PSMB4
